# Fnr+NarL iModulon

Organism: Escherichia coli K-12 MG1655
Source: iModulonDB, dataset precise815
Method: independent component analysis of an RNA expression compendium
Expression variance explained: 0.25%

Member genes:
- narK (b1223): nitrate:nitrite antiporter NarK [Inorganic ion transport and metabolism]
- narG (b1224): nitrate reductase A subunit alpha [Energy production and conversion]
- narH (b1225): nitrate reductase A subunit beta [Energy production and conversion]
- narJ (b1226): nitrate reductase 1 molybdenum cofactor assembly chaperone [Energy production and conversion]
- narI (b1227): nitrate reductase A subunit gamma [Energy production and conversion]
- ychS (b1228): putative uncharacterized protein YchS
- fdnG (b1474): formate dehydrogenase N subunit alpha [Energy production and conversion]
- fdnH (b1475): formate dehydrogenase N subunit beta [Energy production and conversion]
- napD (b2207): NapA signal peptide-binding chaperone NapD [Inorganic ion transport and metabolism]
- napF (b2208): ferredoxin-type protein [Energy production and conversion]
- nirC (b3367): nitrite transporter NirC [Inorganic ion transport and metabolism]
- yhfL (b3369): DUF4223 domain-containing lipoprotein YhfL [Function unknown]

Regulator: Fnr and NarL
Category: Nitrogen Metabolism
Overlap with the known regulon: precision 83%, recall 19%
